Gene list: ndrg1
Organism: Homo sapiens
Source: Harmonizome dataset GeneRIF Biological Term Annotations
Set type: biological term
Association: gene-biological term associations from literature-supported statements describing functions of genes
Measurement: association by literature curation
N-myc downstream regulated 1. This gene is a member of the N-myc downregulated gene family which belongs to the alpha/beta hydrolase superfamily. The protein encoded by this gene is a cytoplasmic protein involved in stress responses, hormone responses, cell growth, and differentiation. The encoded protein is necessary for p53-mediated caspase activation and apoptosis. Mutations in this gene are a cause of Charcot-Marie-Tooth disease type 4D, and expression of this gene may be a prognostic indicator for several types of cancer. Alternatively spliced transcript variants encoding multiple isoforms have been observed for this gene. [provided by RefSeq, May 2012] (NCBI Entrez Gene Database, 10397)

Genes (28):
- APOA1 (apolipoprotein A1)
- APOA2 (apolipoprotein A2)
- ATF3 (activating transcription factor 3)
- BTF3 (basic transcription factor 3)
- CD82 (CD82 molecule)
- EGR1 (early growth response 1)
- EIF3A (eukaryotic translation initiation factor 3 subunit A)
- FOXD3 (forkhead box D3)
- GSK3B (glycogen synthase kinase 3 beta)
- HIF1A (hypoxia inducible factor 1 subunit alpha)
- HINT1 (histidine triad nucleotide binding protein 1)
- HK1 (hexokinase 1)
- HSP90AA1 (heat shock protein 90 alpha family class A member 1)
- IL6 (interleukin 6)
- MIR182 (microRNA 182)
- MYL2 (myosin light chain 2)
- NDRG1 (N-myc downstream regulated 1)
- NDRG2 (NDRG family member 2)
- ODC1 (ornithine decarboxylase 1)
- PKD2 (polycystin 2, transient receptor potential cation channel)
- PTEN (phosphatase and tensin homolog)
- RAB4A (RAB4A, member RAS oncogene family)
- ROCK1 (Rho associated coiled-coil containing protein kinase 1)
- SGK1 (serum/glucocorticoid regulated kinase 1)
- SH3TC2 (SH3 domain and tetratricopeptide repeats 2)
- TBX2 (T-box transcription factor 2)
- TGFB1 (transforming growth factor beta 1)
- TP53 (tumor protein p53)
